# immunoglobulin complex

Organism: Mus musculus
Source: Gene Ontology annotations
Aspect: cellular component
Evidence codes: IBA biological aspect of ancestor

A protein complex that in its canonical form is composed of two identical immunoglobulin heavy chains and two identical immunoglobulin light chains, held together by disulfide bonds and sometimes complexed with additional proteins. An immunoglobulin complex may be embedded in the plasma membrane or present in the extracellular space, in mucosal areas or other tissues, or circulating in the blood or lymph.

Genes annotated directly: part of, IBA (121):
- Igkv4-80 (immunoglobulin kappa variable 4-80)
- Igkv5-48 (immunoglobulin kappa variable 5-48)
- Igkv4-74 (immunoglobulin kappa variable 4-74)
- Igkv5-39 (immunoglobulin kappa variable 5-39)
- Igkv6-23 (immunoglobulin kappa variable 6-23)
- Vpreb1a (V-set pre-B cell surrogate light chain 1A)
- Igkv4-78 (immunoglobulin kappa variable 4-78)
- Igkv1-110 (immunoglobulin kappa variable 1-110)
- Igkv3-10 (immunoglobulin kappa variable 3-10)
- Igkv15-103 (immunoglobulin kappa chain variable 15-103)
- Igkv9-124 (immunoglobulin kappa chain variable 9-124)
- Igkv4-57 (immunoglobulin kappa variable 4-57)
- Igkv12-41 (immunoglobulin kappa chain variable 12-41)
- Trav6-2 (T cell receptor alpha variable 6-2)
- Igkv20-101-2 (immunoglobulin kappa chain variable 20-101-2)
- Igkv1-88 (immunoglobulin kappa chain variable 1-88)
- Igkv1-122 (immunoglobulin kappa chain variable 1-122)
- Iglv3 (immunoglobulin lambda variable 3)
- Igkv6-25 (immunoglobulin kappa chain variable 6-25)
- Igkv8-18 (immunoglobulin kappa variable 8-18)
- Gm43218
- Igkv1-132 (immunoglobulin kappa variable 1-132)
- Vpreb1b (V-set pre-B cell surrogate light chain 1B)
- Igkv2-137 (immunoglobulin kappa chain variable 2-137)
- Igkv4-59 (immunoglobulin kappa variable 4-59)
- Igkv4-90 (immunoglobulin kappa chain variable 4-90)
- Igkv4-68 (immunoglobulin kappa variable 4-68)
- Igkv4-92 (immunoglobulin kappa variable 4-92)
- Igkv4-57-1 (immunoglobulin kappa variable 4-57-1)
- Igkv8-21 (immunoglobulin kappa variable 8-21)
- Igkv4-53 (immunoglobulin kappa variable 4-53)
- Igkv11-125 (immunoglobulin kappa variable 11-125)
- Trav6-7-dv9 (T cell receptor alpha variable 6-7-DV9)
- Igkv4-81 (immunoglobulin kappa variable 4-81)
- Igkv5-37 (immunoglobulin kappa variable 5-37)
- Igkv1-135 (immunoglobulin kappa variable 1-135)
- Igkv12-46 (immunoglobulin kappa variable 12-46)
- Trdv2-1 (T cell receptor delta variable 2-1)
- Igkv4-51 (immunoglobulin kappa chain variable 4-51)
- Gm42543
- Igkv17-127 (immunoglobulin kappa variable 17-127)
- Trav17 (T cell receptor alpha variable 17)
- Igkv4-72 (immunoglobulin kappa chain variable 4-72)
- Trav12-1 (T cell receptor alpha variable 12-1)
- Igkv1-131 (immunoglobulin kappa variable 1-131)
- Igkv3-2 (immunoglobulin kappa variable 3-2)
- Trdv4 (T cell receptor delta variable 4)
- Trav12-3 (T cell receptor alpha variable 12-3)
- Trav6n-6 (T cell receptor alpha variable 6N-6)
- Trav6d-3 (T cell receptor alpha variable 6D-3)
- Igkv4-50 (immunoglobulin kappa variable 4-50)
- Igkv6-15 (immunoglobulin kappa variable 6-15)
- Igkv3-1 (immunoglobulin kappa variable 3-1)
- Igkv12-44 (immunoglobulin kappa variable 12-44)
- Igkv8-27 (immunoglobulin kappa chain variable 8-27)
- Igkv2-109 (immunoglobulin kappa variable 2-109)
- Iglv1 (immunoglobulin lambda variable 1)
- Igkv4-63 (immunoglobulin kappa variable 4-63)
- Igkv4-70 (immunoglobulin kappa chain variable 4-70)
- Igkv4-91 (immunoglobulin kappa chain variable 4-91)
- Igkv13-84 (immunoglobulin kappa chain variable 13-84)
- Igkv8-26 (immunoglobulin kappa variable 8-26)
- Igkv8-34 (immunoglobulin kappa variable 8-34)
- Igkv3-9 (immunoglobulin kappa variable 3-9)
- Igkv6-17 (immunoglobulin kappa variable 6-17)
- Trav12-2 (T cell receptor alpha variable 12-2)
- Igkv8-24 (immunoglobulin kappa chain variable 8-24)
- Igkv9-129 (immunoglobulin kappa variable 9-129)
- Igkv6-32 (immunoglobulin kappa variable 6-32)
- Trav6d-4 (T cell receptor alpha variable 6D-4)
- Igkv13-85 (immunoglobulin kappa chain variable 13-85)
- Trav9-4 (T cell receptor alpha variable 9-4)
- Igkv5-45 (immunoglobulin kappa chain variable 5-45)
- Igkv3-12 (immunoglobulin kappa variable 3-12)
- Trav9d-4 (T cell receptor alpha variable 9D-4)
- Igkv2-112 (immunoglobulin kappa variable 2-112)
- Igkv4-58 (immunoglobulin kappa variable 4-58)
- Igkv3-7 (immunoglobulin kappa variable 3-7)
- Igkv10-94 (immunoglobulin kappa variable 10-94)
- Igkv5-43 (immunoglobulin kappa chain variable 5-43)
- Igkv8-30 (immunoglobulin kappa chain variable 8-30)
- Trav6n-7 (T cell receptor alpha variable 6N-7)
- Trav6d-5 (T cell receptor alpha variable 6D-5)
- Igkv10-96 (immunoglobulin kappa variable 10-96)
- Igkv7-33 (immunoglobulin kappa chain variable 7-33)
- Igkv6-14 (immunoglobulin kappa variable 6-14)
- Igkv4-69 (immunoglobulin kappa variable 4-69)
- Igkv17-121 (immunoglobulin kappa variable 17-121)
- Igkv1-133 (immunoglobulin kappa variable 1-133)
- Igkv8-19 (immunoglobulin kappa variable 8-19)
- Igkv4-55 (immunoglobulin kappa variable 4-55)
- Trav6-5 (T cell receptor alpha variable 6-5)
- Igkv4-61 (immunoglobulin kappa chain variable 4-61)
- Trav6d-7 (T cell receptor alpha variable 6D-7)
- Trdv2-2 (T cell receptor delta variable 2-2)
- Trav9d-1 (T cell receptor alpha variable 9D-1)
- Igkv4-79 (immunoglobulin kappa variable 4-79)
- Iglv2 (immunoglobulin lambda variable 2)
- Trdv5 (T cell receptor delta variable 5)
- Igkv8-28 (immunoglobulin kappa variable 8-28)
- Igkv14-111 (immunoglobulin kappa variable 14-111)
- Igkv3-3 (immunoglobulin kappa variable 3-3)
- Igkv10-95 (immunoglobulin kappa variable 10-95)
- Trav9-1 (T cell receptor alpha variable 9-1)
- Trav9-2 (T cell receptor alpha variable 9-2)
- Trav16n (T cell receptor alpha variable 16n)
- Gm20730
- Igkv9-120 (immunoglobulin kappa chain variable 9-120)
- Igkv1-117 (immunoglobulin kappa variable 1-117)
- Igkv6-13 (immunoglobulin kappa variable 6-13)
- Igkv6-20 (immunoglobulin kappa variable 6-20)
- Trav15-1-dv6-1 (T cell receptor alpha variable 15-1-DV6-1)
- Igkv16-104 (immunoglobulin kappa variable 16-104)
- Igkv3-4 (immunoglobulin kappa variable 3-4)
- Trav6n-5 (T cell receptor alpha variable 6N-5)
- Trav6-1 (T cell receptor alpha variable 6-1)
- Trav9n-4 (T cell receptor alpha variable 9N-4)
- Igkv3-5 (immunoglobulin kappa chain variable 3-5)
- Trav16 (T cell receptor alpha variable 16)
- Trav16d-dv11 (T cell receptor alpha variable 16D-DV11)
- Igkv9-123 (immunoglobulin kappa variable 9-123)

Further genes annotated to more specific terms (22):
Iglc2, Ighg1, Jchain, Syk, Cd79b, Ighg2c, Ighe, Lime1, Iglc1, Ighg3, Ighg, Iglc3, Ighd, Ighg2b, Igha, Igkc, Igll1, Ighm, Pigr, Cd79a, Igkv18-36, Ighg2a

Identifier: GO:0019814
Parent terms: is a protein-containing complex
Child terms with annotated genes: B cell receptor complex (8); immunoglobulin complex, circulating (21); IgG immunoglobulin complex (11); IgE immunoglobulin complex (1); IgA immunoglobulin complex (13); IgM immunoglobulin complex (14)
